D1 dopamine receptor binding
Homo sapiens, Gene Ontology annotations

Binding to a D1 dopamine receptor.

Identifier: GO:0031748
Synonyms: D1A dopamine receptor binding
Parent terms: is a dopamine receptor binding
Aspect: molecular function
Evidence codes: IBA biological aspect of ancestor; IEA electronic annotation; IPI physical interaction; ISS sequence or structural similarity

Genes annotated directly (7):
- GNAS (GNAS complex locus): enables, IPI with DRD1 PMID:33571431; IBA
- ARRB2 (arrestin beta 2): enables, IPI with DRD1 PMID:33571431; IBA
- CAV2 (caveolin 2): enables, IPI with DRD1 PMID:15569306
- PTGER1 (prostaglandin E receptor 1): enables, IEA
- DLG4 (discs large MAGUK scaffold protein 4): enables, ISS
- VPS35 (VPS35 retromer complex component): enables, IPI with DRD1 PMID:27460146; IEA
- SNX5 (sorting nexin 5): enables, IEA
